# endopeptidase inhibitor activity

Organism: Homo sapiens
Source: Harmonizome dataset GO Molecular Function Annotations 2015
Set type: molecular function

Stops, prevents or reduces the activity of an endopeptidase, any enzyme that hydrolyzes nonterminal peptide bonds in polypeptides. (Gene Ontology, GO_0004866)

Genes (156):
A2M, AGT, AHSG, AMBP, ANOS1, APLP2, APP, ARRB1, AVP, BIRC2, BIRC3, BIRC5, BIRC6, BIRC7, BIRC8, BST2, C3, C5, CARD16, CARD17P, CARD18, CAST, CD109, CD27, COL28A1,
COL4A3, COL6A3, COL7A1, CPAMD8, CRB2, CRIM1, CST1, CST11, CST2, CST3, CST4, CST5, CST6, CST7, CST8, CST9, CST9L, CSTA, CSTB, CSTL1, DPEP1, FETUB, FURIN, GAS6, HMSD,
HRG, ITIH1, ITIH2, ITIH3, ITIH4, ITIH5, ITIH6, KNG1, LCN1, LEF1, LXN, MT3, NAIP, NGF, NLRC4, NOL3, OPRPN, PAPLN, PCSK1N, PEBP1, PI3, PRDX3, PRDX5, PROS1, PSMF1,
PTTG1, RECK, RENBP, RPS6KA1, RPS6KA3, SERPINA1, SERPINA10, SERPINA11, SERPINA12, SERPINA3, SERPINA4, SERPINA5, SERPINA6, SERPINA7, SERPINA9, SERPINB1, SERPINB10, SERPINB11, SERPINB12, SERPINB13, SERPINB2, SERPINB3, SERPINB4, SERPINB5, SERPINB6,
SERPINB7, SERPINB8, SERPINB9, SERPINC1, SERPIND1, SERPINE1, SERPINE2, SERPINE3, SERPINF1, SERPINF2, SERPING1, SERPINH1, SERPINI1, SERPINI2, SLPI, SNCA, SPINK1, SPINK13, SPINK14, SPINK2, SPINK4, SPINK5, SPINK6, SPINK7, SPINK8,
SPINK9, SPINT1, SPINT2, SPINT3, SPINT4, SPOCK1, SPOCK3, SPP2, TFAP2B, TFPI, TFPI2, TIMP1, TIMP2, TIMP3, TIMP4, TNFAIP8, TNFSF14, UCHL5, USP14, VIL1, WFDC1, WFDC10A, WFDC12, WFDC13, WFDC2,
WFDC3, WFDC5, WFDC8, WFIKKN1, WFIKKN2, XIAP

Link: http://amigo.geneontology.org/amigo/term/GO:0004866
